Organism: Homo sapiens
Source: Harmonizome dataset TISSUES Text-mining Tissue Protein Expression Evidence Scores
Set type: tissue
Association: protein-tissue associations from automated text-mining of biomedical literature
Measurement: association by text-mining

Genes (105):
- ACP3 (acid phosphatase 3)
- NFATC1 (nuclear factor of activated T cells 1)
- DCSTAMP (dendrocyte expressed seven transmembrane protein)
- CTSK (cathepsin K)
- TNFSF11 (TNF superfamily member 11)
- ATP6V0D2 (ATPase H+ transporting V0 subunit d2)
- TNFRSF11B (TNF receptor superfamily member 11b)
- CALCR (calcitonin receptor)
- NFAT5 (nuclear factor of activated T cells 5)
- CPXM1 (carboxypeptidase X, M14 family member 1)
- TCIRG1 (T cell immune regulator 1, ATPase H+ transporting V0 subunit a3)
- TRAF6 (TNF receptor associated factor 6)
- OSCAR (osteoclast associated Ig-like receptor)
- ATP6V0A1 (ATPase H+ transporting V0 subunit a1)
- TYROBP (transmembrane immune signaling adaptor TYROBP)
- SEBOX (SEBOX homeobox)
- MMP9 (matrix metallopeptidase 9)
- CSF1R (colony stimulating factor 1 receptor)
- TNFRSF11A (TNF receptor superfamily member 11a)
- NFATC2 (nuclear factor of activated T cells 2)
- SH3BP2 (SH3 domain binding protein 2)
- MITF (melanocyte inducing transcription factor)
- ACP5 (acid phosphatase 5, tartrate resistant)
- CALCA (calcitonin related polypeptide alpha)
- PTH (parathyroid hormone)
- NFATC2IP (nuclear factor of activated T cells 2 interacting protein)
- SP7 (Sp7 transcription factor)
- GPR85 (G protein-coupled receptor 85)
- ADRM1 (ADRM1 26S proteasome ubiquitin receptor)
- SRGAP2 (SLIT-ROBO Rho GTPase activating protein 2)
- SPNS2 (SPNS lysolipid transporter 2, sphingosine-1-phosphate)
- EMCN (endomucin)
- SOST (sclerostin)
- DNAH8 (dynein axonemal heavy chain 8)
- SPP1 (secreted phosphoprotein 1)
- ARHGAP4 (Rho GTPase activating protein 4)
- SRGAP3 (SLIT-ROBO Rho GTPase activating protein 3)
- DARS1 (aspartyl-tRNA synthetase 1)
- JDP2 (Jun dimerization protein 2)
- ADGRE1 (adhesion G protein-coupled receptor E1)
- BMP2 (bone morphogenetic protein 2)
- CHAD (chondroadherin)
- GPR68 (G protein-coupled receptor 68)
- CLCN7 (Cl-/H+ antiporter 7)
- ORAI1 (ORAI calcium release-activated calcium modulator 1)
- CA2 (carbonic anhydrase 2)
- TREM2 (triggering receptor expressed on myeloid cells 2)
- NCF1C (neutrophil cytosolic factor 1C (pseudogene))
- YWHAG (tyrosine 3-monooxygenase/tryptophan 5-monooxygenase activation protein gamma)
- MMP13 (matrix metallopeptidase 13)
- FOSL2 (FOS like 2, AP-1 transcription factor subunit)
- CHN2 (chimerin 2)
- TNFSF12 (TNF superfamily member 12)
- CCR2 (C-C motif chemokine receptor 2)
- CD93 (CD93 molecule)
- FCGR2B (Fc gamma receptor IIb)
- NCF1 (neutrophil cytosolic factor 1)
- ALPP (alkaline phosphatase, placental)
- ALPG (alkaline phosphatase, germ cell)
- CD109 (CD109 molecule)
- ALPL (alkaline phosphatase, biomineralization associated)
- ADAM19 (ADAM metallopeptidase domain 19)
- HIVEP3 (HIVEP zinc finger 3)
- BGLAP (bone gamma-carboxyglutamate protein)
- PTPRO (protein tyrosine phosphatase receptor type O)
- TNF (tumor necrosis factor)
- CD47 (CD47 molecule)
- ENO2 (enolase 2)
- OSM (oncostatin M)
- EPHB1 (EPH receptor B1)
- FBN1 (fibrillin 1)
- CCL3 (C-C motif chemokine ligand 3)
- IL6 (interleukin 6)
- TNFSF10 (TNF superfamily member 10)
- AKT1 (AKT serine/threonine kinase 1)
- CNR2 (cannabinoid receptor 2)
- CTSS (cathepsin S)
- ATG16L1 (autophagy related 16 like 1)
- GRHL1 (grainyhead like transcription factor 1)
- HCK (HCK proto-oncogene, Src family tyrosine kinase)
- RAC2 (Rac family small GTPase 2)
- TTPA (alpha tocopherol transfer protein)
- PCDH8 (protocadherin 8)
- ATP6V0A2 (ATPase H+ transporting V0 subunit a2)
- FOS (Fos proto-oncogene, AP-1 transcription factor subunit)
- ITGAM (integrin subunit alpha M)
- SFRP4 (secreted frizzled related protein 4)
- PARP1 (poly(ADP-ribose) polymerase 1)
- CMKLR1 (chemerin chemokine-like receptor 1)
- TRPV2 (transient receptor potential cation channel subfamily V member 2)
- POMC (proopiomelanocortin)
- CCL2 (C-C motif chemokine ligand 2)
- PTHLH (parathyroid hormone like hormone)
- IBSP (integrin binding sialoprotein)
- GAB2 (GRB2 associated binding protein 2)
- PVR (PVR cell adhesion molecule)
- ATP2B1 (ATPase plasma membrane Ca2+ transporting 1)
- IGFBP2 (insulin like growth factor binding protein 2)
- EGR2 (early growth response 2)
- ADAM12 (ADAM metallopeptidase domain 12)
- GSN (gelsolin)
- CXCL14 (C-X-C motif chemokine ligand 14)
- SRC (SRC proto-oncogene, non-receptor tyrosine kinase)
- RGN (regucalcin)
- POU4F1 (POU class 4 homeobox 1)

Gene list: preosteoclast
Precursors of an osteoclast. (BRENDA Tissue and Enzyme Source Ontology, BTO_0004496)
